Organism: Homo sapiens
Source: DisGeNET, all sources
Class: Disease or Syndrome

Score 0.3 or more (1):
IL2RG

Score 0.1 to 0.3 (5):
CD34, IL2, IL4, IL7, IL15

Score below 0.1, mostly text-mined (32):
- LINC02605 (long independently transcribed non-coding RNA 2605)
- JAK3 (Janus kinase 3)
- IL9 (interleukin 9)
- IL18R1 (interleukin 18 receptor 1)
- EBI3 (Epstein-Barr virus induced 3)
- ADA (adenosine deaminase)
- LMO2 (LIM domain only 2)
- BTK (Bruton tyrosine kinase)
- GH1 (growth hormone 1)
- IL21 (interleukin 21)
- CD40 (CD40 molecule)
- FUT1 (fucosyltransferase 1 (H blood group))
- IL7R (interleukin 7 receptor)
- IL22 (interleukin 22)
- AAVS1 (adeno-associated virus integration site 1)
- AR (androgen receptor)
- CD40LG (CD40 ligand)
- ATN1 (atrophin 1)
- GHR (growth hormone receptor)
- IL13 (interleukin 13)
- JAK1 (Janus kinase 1)
- PGK1 (phosphoglycerate kinase 1)
- ABCB1 (ATP binding cassette subfamily B member 1)
- TRBV20OR9-2 (T cell receptor beta variable 20/OR9-2 (non-functional))
- WAS (WASP actin nucleation promoting factor)
- CDR3 (Cerebellar degeneration-related autoantigen-3)
- MTA2 (metastasis associated 1 family member 2)
- CORO1A (coronin 1A)
- TBC1D9 (TBC1 domain family member 9)
- DLL4 (delta like canonical Notch ligand 4)
- AICDA (activation induced cytidine deaminase)
- DCLRE1C (DNA cross-link repair 1C)

Disease: X-Linked Combined Immunodeficiency Diseases
UMLS: C1279481
